Gene list: PMC4809369 F3
Species: Homo sapiens
Database: Enrichr library PFOCR Pathways 2023
Study: PMC4809369
Set type: genes read from a pathway figure of a published paper
Resource: https://pfocr.wikipathways.org/

Genes (12):
- APC (APC regulator of Wnt signaling pathway)
- AXIN2 (axin 2)
- CDH1 (cadherin 1)
- CDX1 (caudal type homeobox 1)
- CDX2 (caudal type homeobox 2)
- ESRRB (estrogen related receptor beta)
- KLF2 (KLF transcription factor 2)
- LEF1 (lymphoid enhancer binding factor 1)
- LRP5 (LDL receptor related protein 5)
- LRP6 (LDL receptor related protein 6)
- NANOG (Nanog homeobox)
- TCF3 (transcription factor 3)
